# Hereditary Diseases

Organism: Homo sapiens
Source: Enrichr library DisGeNET
Set type: genes associated with a disease
Resource: https://www.disgenet.org

Genes (45):
IS1 DMD PKP2 ATP4A NKX2-1 PTCH1 PAH MBD5 LPL DMPK ABCD1 MRC1 ABCC6 ATP12A ATP7B BRCA1 PAX6 ARHGAP31 ENG ACAA2 SNRPN SMN2 CAV3 TTR SDHD
IDUA VDR XPA SNURF ZNF300 SMN1 HGD GPD1 ACAA1 ENGASE HADHB G6PD SERPINA1 MECP2 STMN1 SFTPB GNAQ GLIS3 LAMA5 EIF3D
